Disease: Cerebral Visual Impairment and Intellectual Disability
Species: Homo sapiens
Database: Rat Genome Database disease ontology annotations
Identifier: DOID:9005335
Parent terms: is a intellectual disability; is a Vision Disorders
Evidence codes: IAGP association of genotype and phenotype

Genes annotated directly (15):
- ARHGEF10L (Rho guanine nucleotide exchange factor 10 like): IAGP from ClinVar PMID:26350515
- ZFP30 (ZFP30 zinc finger protein): IAGP from ClinVar PMID:26350515
- SLC25A16 (solute carrier family 25 member 16): IAGP from ClinVar PMID:26350515
- SLC1A1 (solute carrier family 1 member 1): IAGP from ClinVar PMID:26350515
- AMOT (angiomotin): IAGP from ClinVar PMID:26350515
- PGAP1 (post-GPI attachment to proteins inositol deacylase 1): IAGP from ClinVar PMID:25804403
- UHMK1 (U2AF homology motif kinase 1): IAGP from ClinVar PMID:26350515
- SOX5 (SRY-box transcription factor 5): IAGP from ClinVar PMID:26350515
- ACP6 (acid phosphatase 6, lysophosphatidic): IAGP from ClinVar PMID:26350515
- GABRB2 (gamma-aminobutyric acid type A receptor subunit beta2): IAGP from ClinVar PMID:26350515
- DCAF6 (DDB1 and CUL4 associated factor 6): IAGP from ClinVar PMID:25741868
- AHDC1 (AT-hook DNA binding motif containing 1): IAGP from ClinVar PMID:26350515
- DLG4 (discs large MAGUK scaffold protein 4): IAGP from ClinVar PMID:25741868
- ATP6V1A (ATPase H+ transporting V1 subunit A): IAGP from ClinVar PMID:26350515
- KCTD19 (potassium channel tetramerization domain containing 19): IAGP from ClinVar PMID:26350515
